# hypochromic anemia

Organism: Mus musculus
Source: Mouse Genome Informatics, Mammalian Phenotype annotations of single-gene genotypes

hemoglobin deficiency resulting from a reduction in the concentration of hemoglobin in red cells, resulting in insufficient oxygenation of tissues and organs

Genes whose perturbation gives this phenotype (11):
- Ank1 (ankyrin 1, erythroid): Ank1<nb>/Ank1<nb>
- Atp4a (ATPase, H+/K+ exchanging, gastric, alpha polypeptide): Atp4a<m1Btlr>/Atp4a<m1Btlr> PMID:21976678
- Exoc6 (exocyst complex component 6): Exoc6<hbd>/Exoc6<hbd> PMID:4596202
- f: f/f
- Fech (ferrochelatase): Fech<m1Pas>/Fech<m1Pas> PMID:1939658
- Hbb-b1 (hemoglobin, beta adult major chain): Hbb-b1<tm1Shs>/Hbb-b1<tm1Shs> PMID:12127975
- Heph (hephaestin): Heph<sla>/Heph<sla> PMID:5903585; Heph<sla>/Y PMID:5903585
- Il10 (interleukin 10): Il10<tm1Cgn>/Il10<tm1Cgn> PMID:8402911
- Slc12a4 (solute carrier family 12, member 4): Slc12a4<Rbc10>/Slc12a4<Rbc10> PMID:26450986
- Traf6 (TNF receptor-associated factor 6): Traf6<tm1Mak>/Traf6<tm1Mak> PMID:10215628
- Trf (transferrin): Trf<hpx>/Trf<hpx> PMID:3681112

Further genes annotated to more specific terms (14):
Polg, Kcne2, Nckap1l, hem6, Tent5c, Cpox, Spta1, Tfrc, Hba, Slc11a2, Slc40a1, Picalm, Steap3, Uros

Identifier: MP:0008387
Synonyms: hypochromic anaemia
Parent terms: is a anemia
Child terms with annotated genes: hypochromic microcytic anemia (17); hypochromic macrocytic anemia (1)
